Organism: Homo sapiens
Source: TFLink, small- and large-scale evidence (part 4 of 4)

Targets, continued:
SIAH1, SIAH2, SIDT1, SIDT2, SIGIRR, SIGLEC1, SIGLEC10, SIGMAR1, SIK2, SIK3, SIKE1, SIL1, SIM1, SIM2, SIMC1, SIN3A, SINHCAF, SIPA1, SIPA1L1, SIPA1L2, SIPA1L3, SIRAL2, SIRPD, SIRPG, SIRT1,
SIRT2, SIRT3, SIRT5, SIRT6, SIT1, SIVA1, SIX1, SIX2, SIX3, SIX4, SKA3, SKAP1, SKAP2, SKI, SKIC2, SKIC3, SKIC8, SKIDA1, SKOR1, SKOR2, SKP1, SKP2, SLA, SLA2, SLAIN1,
SLAIN2, SLAMF1, SLAMF6, SLBP, SLC10A2, SLC10A3, SLC10A7, SLC11A1, SLC11A2, SLC12A1, SLC12A2, SLC12A4, SLC12A5, SLC12A6, SLC12A7, SLC12A8, SLC13A2, SLC13A4, SLC13A5, SLC14A1, SLC15A2, SLC15A4, SLC16A1, SLC16A10, SLC16A2,
SLC16A3, SLC16A4, SLC16A6, SLC16A7, SLC16A9, SLC17A1, SLC17A3, SLC17A7, SLC19A1, SLC19A2, SLC1A2, SLC1A3, SLC1A4, SLC1A5, SLC1A6, SLC20A1, SLC20A2, SLC22A10, SLC22A17, SLC22A2, SLC22A23, SLC22A24, SLC22A3, SLC22A4, SLC22A5,
SLC23A1, SLC24A1, SLC24A4, SLC24A5, SLC25A1, SLC25A10, SLC25A11, SLC25A12, SLC25A13, SLC25A14, SLC25A16, SLC25A19, SLC25A21, SLC25A22, SLC25A23, SLC25A24, SLC25A25, SLC25A27, SLC25A28, SLC25A29, SLC25A3, SLC25A32, SLC25A33, SLC25A35, SLC25A36,
SLC25A37, SLC25A39, SLC25A4, SLC25A40, SLC25A42, SLC25A43, SLC25A44, SLC25A46, SLC25A48, SLC25A5, SLC25A51, SLC25A52, SLC25A53, SLC25A6, SLC26A1, SLC26A10P, SLC26A11, SLC26A2, SLC26A4, SLC26A5, SLC26A7, SLC26A8, SLC27A1, SLC27A2, SLC27A3,
SLC27A4, SLC27A5, SLC28A1, SLC28A2, SLC29A1, SLC29A2, SLC29A3, SLC2A1, SLC2A10, SLC2A13, SLC2A2, SLC2A4RG, SLC2A5, SLC2A6, SLC2A8, SLC2A9, SLC30A10, SLC30A3, SLC30A4, SLC30A5, SLC30A7, SLC30A8, SLC30A9, SLC31A1, SLC32A1,
SLC33A1, SLC33A2, SLC34A2, SLC34A3, SLC35A1, SLC35A2, SLC35A3, SLC35A5, SLC35B1, SLC35B2, SLC35B3, SLC35C1, SLC35D1, SLC35D2, SLC35D4, SLC35F2, SLC35F3, SLC35F4, SLC35F5, SLC35F6, SLC35G1, SLC35G5, SLC35H1, SLC36A1, SLC36A2,
SLC36A3, SLC36A4, SLC37A1, SLC37A2, SLC37A3, SLC38A1, SLC38A10, SLC38A11, SLC38A12, SLC38A2, SLC38A4, SLC38A5, SLC38A6, SLC38A7, SLC38A9, SLC39A1, SLC39A11, SLC39A13, SLC39A14, SLC39A2, SLC39A3, SLC39A6, SLC39A7, SLC39A8, SLC39A9,
SLC3A2, SLC41A1, SLC41A2, SLC41A3, SLC43A1, SLC43A2, SLC43A3, SLC44A1, SLC44A2, SLC44A3, SLC44A4, SLC45A2, SLC45A4, SLC46A1, SLC47A1, SLC48A1, SLC49A4, SLC4A1, SLC4A10, SLC4A11, SLC4A1AP, SLC4A2, SLC4A3, SLC4A5, SLC4A8,
SLC4A9, SLC50A1, SLC51A, SLC52A2, SLC5A1, SLC5A10, SLC5A3, SLC5A4, SLC5A6, SLC5A9, SLC60A1, SLC60A2, SLC61A1, SLC66A1LP, SLC66A3, SLC67A1, SLC67A2, SLC68A1, SLC6A1, SLC6A15, SLC6A16, SLC6A18, SLC6A2, SLC6A20, SLC6A3,
SLC6A4, SLC6A9, SLC71A1, SLC71A3P, SLC75A1, SLC7A1, SLC7A10, SLC7A2, SLC7A6, SLC7A6OS, SLC7A8, SLC7A9, SLC8A2, SLC8A3, SLC8B1, SLC9A1, SLC9A2, SLC9A3, SLC9A4, SLC9A6, SLC9A7, SLC9A8, SLC9B1, SLC9B2, SLC9D1,
SLCO3A1, SLCO4C1, SLCO6A1, SLF1, SLF2, SLFN11, SLFN12, SLFN12L, SLFN13, SLFNL1, SLIRP, SLIRP-OT1, SLIT1, SLIT2, SLIT3, SLITRK2, SLITRK3, SLK, SLMAP, SLPI, SLTM, SLU7, SLX9, SMAD1, SMAD2,
SMAD3, SMAD5, SMAD6, SMAD7, SMAGP, SMAP1, SMAP2, SMARCA2, SMARCA4, SMARCA5, SMARCAD1, SMARCB1, SMARCC2, SMARCD1, SMARCD2, SMARCD3, SMARCE1, SMC1A, SMC1B, SMC2, SMC3, SMC4, SMC6, SMCHD1, SMCO1,
SMCO4, SMCP, SMCR8, SMG1, SMG5, SMG6, SMG7, SMG8, SMG9, SMIM1, SMIM10, SMIM10L1, SMIM12, SMIM14, SMIM15, SMIM18, SMIM2, SMIM20, SMIM22, SMIM23, SMIM26, SMIM29, SMIM35, SMIM36, SMIM43,
SMIM5, SMIM7, SMIM8, SMKR1, SMNDC1, SMO, SMOC1, SMOX, SMPD1, SMPD2, SMPD3, SMPD4, SMPDL3A, SMTN, SMTNL2, SMUG1, SMURF2, SMYD1, SMYD2, SMYD3, SMYD5, SNAI1, SNAI2, SNAP23, SNAP29,
SNAP47, SNAP91, SNAPC1, SNAPC2, SNAPC3, SNAPC4, SNAPC5, SNCA, SNCAIP, SNCB, SND1, SNED1, SNF8, SNPH, SNRNP200, SNRNP25, SNRNP27, SNRNP35, SNRNP48, SNRNP70, SNRPA, SNRPA1, SNRPB, SNRPB2, SNRPC,
SNRPD1, SNRPD2, SNRPD3, SNRPE, SNRPF, SNRPG, SNRPN, SNTA1, SNTB1, SNTB2, SNTG1, SNTG2, SNTN, SNU13, SNUPN, SNW1, SNX1, SNX10, SNX12, SNX13, SNX14, SNX15, SNX16, SNX17, SNX18,
SNX19, SNX2, SNX21, SNX25, SNX27, SNX29, SNX30, SNX31, SNX32, SNX33, SNX4, SNX5, SNX6, SNX7, SNX8, SNX9, SOAT1, SOBP, SOCS1, SOCS2, SOCS3, SOCS4, SOCS6, SOD1, SOD2,
SOD3, SOFU1, SOHLH2, SON, SORBS1, SORBS2, SORBS3, SORCS1, SORCS2, SORD, SORL1, SOS1, SOS2, SOWAHA, SOWAHC, SOX10, SOX11, SOX13, SOX18, SOX30, SOX5, SOX6, SOX8, SP1, SP100,
SP110, SP140, SP140L, SP2, SP3, SP5, SP7, SP8, SP9, SPA17, SPAAR, SPACA1, SPACA3, SPACA6, SPACA9, SPACDR, SPAG1, SPAG16, SPAG17, SPAG4, SPAG5, SPAG6, SPAG8, SPAG9, SPAM1,
SPARC, SPART, SPAST, SPATA1, SPATA13, SPATA16, SPATA17, SPATA18, SPATA2, SPATA22, SPATA24, SPATA31A6, SPATA31F1, SPATA31G1, SPATA33, SPATA4, SPATA6, SPATA6L, SPATA7, SPATA9, SPATC1L, SPATS1, SPATS2, SPATS2L, SPCS1,
SPCS2, SPDL1, SPDYA, SPECC1, SPECC1L, SPEF1, SPEF2, SPEG, SPEM1, SPEM2, SPEN, SPG11, SPG21, SPG7, SPHK1, SPHK2, SPIB, SPICE1, SPIDR, SPIN1, SPIN4, SPINDOC, SPINK5, SPINK9, SPINT2,
SPIRE1, SPIRE2, SPMAP1, SPMAP2L, SPMIP1, SPMIP4, SPMIP6, SPMIP8, SPMIP9, SPNS1, SPNS2, SPOCD1, SPOCK1, SPOCK2, SPON1, SPOP, SPOUT1, SPP1, SPPL2B, SPPL3, SPR, SPRED1, SPRED2, SPRED3, SPRING,
SPRR1B, SPRR4, SPRTN, SPRY1, SPRY4, SPRYD3, SPRYD7, SPSB1, SPSB2, SPSB3, SPSB4, SPTA1, SPTAN1, SPTB, SPTBN1, SPTBN2, SPTBN4, SPTBN5, SPTLC1, SPTLC2, SPTSSA, SPTSSB, SPX, SPZ1, SQLE,
SQOR, SQSTM1, SRA1, SRBD1, SRC, SRCAP, SRCIN1, SRD5A1, SRD5A2, SRD5A3, SREBF1, SREK1, SREK1IP1, SRF, SRFBP1, SRGAP1, SRGAP2, SRGAP3, SRGN, SRI, SRM, SRP14, SRP19, SRP54, SRP68,
SRP72, SRP9, SRPK1, SRPK2, SRPRA, SRPRB, SRRM1, SRRM2, SRRM3, SRRM5, SRRT, SRSF1, SRSF10, SRSF11, SRSF12, SRSF2, SRSF3, SRSF4, SRSF5, SRSF6, SRSF7, SRSF9, SRXN1, SS18, SS18L1,
SSB, SSBP1, SSBP2, SSBP3, SSBP4, SSC4D, SSH1, SSH2, SSH3, SSNA1, SSPN, SSPOP, SSR3, SSR4, SSRP1, SST, SSTR5, SSU72, SSX2IP, SSX3, ST13, ST18, ST20, ST3GAL1, ST3GAL2,
ST3GAL3, ST3GAL4, ST3GAL5, ST3GAL6, ST6GAL1, ST6GALNAC1, ST6GALNAC2, ST6GALNAC3, ST6GALNAC4, ST6GALNAC6, ST7, ST7L, ST8SIA1, ST8SIA2, ST8SIA4, ST8SIA5, STAB2, STAC2, STAG1, STAG2, STAG3, STAM, STAM2, STAMBP, STAMBPL1,
STAP1, STAP2, STARD10, STARD3, STARD3NL, STARD4, STARD5, STARD6, STARD7, STARD9, STAT1, STAT3, STAT4, STAT5A, STAT5B, STAT6, STAU2, STC1, STC2, STEAP1B, STEAP2, STEAP4, STIL, STIM1, STIM2,
STIMATE, STIMATE-MUSTN1, STIP1, STK10, STK11, STK11IP, STK16, STK17A, STK17B, STK24, STK25, STK26, STK3, STK31, STK32A, STK32B, STK32C, STK33, STK35, STK36, STK38L, STK39, STK40, STKLD1, STMN2,
STMN3, STMND1, STMP1, STN1, STOML1, STOML2, STON1, STON2, STOX1, STOX2, STPG1, STPG4, STRA6, STRADA, STRADB, STRIP1, STRIP2, STRN, STRN3, STRN4, STT3A, STT3B, STUB1, STUM, STX10,
STX11, STX12, STX16, STX16-NPEPL1, STX17, STX18, STX1A, STX2, STX3, STX4, STX5, STX6, STX8, STXBP1, STXBP2, STXBP3, STXBP4, STXBP5, STXBP5L, STYK1, STYXL1, STYXL2, SUB1, SUCLA2, SUCLG1,
SUCLG2, SUCO, SUDS3, SUGCT, SUGP1, SUGP2, SUGT1, SULF2, SULT1A1, SULT1C4, SULT6B1, SUMF1, SUMF2, SUMO3, SUMO4, SUN1, SUN2, SUN3, SUN5, SUOX, SUPT16H, SUPT20H, SUPT3H, SUPT4H1, SUPT5H,
SUPT6H, SUPT7L, SUPV3L1, SURF1, SURF2, SURF4, SURF6, SUSD1, SUSD3, SUSD4, SUSD5, SUSD6, SUV39H1, SUV39H2, SUZ12, SV2A, SV2B, SV2C, SVIL, SVIP, SVOP, SVOPL, SWI5, SWSAP1, SWT1,
SYAP1, SYBU, SYCE1, SYCE1L, SYCE2, SYCN, SYCP2, SYCP2L, SYDE2, SYF2, SYK, SYMPK, SYN1, SYN2, SYN3, SYNCRIP, SYNDIG1L, SYNE1, SYNE2, SYNE4, SYNGAP1, SYNGR1, SYNGR2, SYNGR3, SYNGR4,
SYNJ1, SYNJ2, SYNM, SYNPO, SYNPO2, SYNPO2L, SYNPR, SYNRG, SYP, SYPL1, SYPL2, SYS1, SYS1-DBNDD2, SYT1, SYT10, SYT11, SYT13, SYT14, SYT16, SYT17, SYT2, SYT5, SYT6, SYT7, SYT8,
SYTL1, SYTL2, SYTL3, SYTL4, SYVN1, SZRD1, SZT2, TAB2, TAC4, TACC1, TACC2, TACC3, TACO1, TACR1, TACSTD2, TADA1, TADA2B, TAF10, TAF12, TAF13, TAF15, TAF1B, TAF1C, TAF1D, TAF2,
TAF3, TAF4, TAF4B, TAF5, TAF5L, TAF6, TAF6L, TAF7, TAF7L, TAF8, TAF9, TAF9B, TAFA2, TAFA4, TAFAZZIN, TAGAP, TAGLN2, TAL1, TALDO1, TAMM41, TANC1, TANC2, TANGO2, TANGO6, TANK,
TAOK1, TAOK2, TAOK3, TAP1, TAP2, TAPBP, TAPBPL, TAPT1, TARBP1, TARBP2, TARDBP, TARS1, TARS2, TARS3, TAS1R1, TAS2R1, TAS2R14, TAS2R41, TAS2R9, TASL, TASOR, TASOR2, TASP1, TATDN1, TATDN3,
TAX1BP3, TBATA, TBC1D1, TBC1D10B, TBC1D12, TBC1D13, TBC1D14, TBC1D15, TBC1D16, TBC1D19, TBC1D2, TBC1D20, TBC1D21, TBC1D22A, TBC1D22B, TBC1D23, TBC1D24, TBC1D28, TBC1D2B, TBC1D30, TBC1D31, TBC1D32, TBC1D3H, TBC1D4, TBC1D5,
TBC1D7, TBC1D8, TBC1D9, TBC1D9B, TBCA, TBCB, TBCC, TBCCD1, TBCD, TBCE, TBCEL, TBCK, TBK1, TBKBP1, TBL1XR1, TBL2, TBL3, TBP, TBPL2, TBR1, TBX1, TBX10, TBX15, TBX18, TBX19,
TBX20, TBX5, TBX6, TBXA2R, TBXAS1, TC2N, TCAF1, TCAIM, TCAP, TCEA2, TCEAL3, TCEAL4, TCEANC2, TCERG1, TCERG1L, TCF12, TCF19, TCF21, TCF24, TCF25, TCF3, TCF4, TCF7, TCF7L1, TCF7L2,
TCFL5, TCHP, TCIRG1, TCL1A, TCL1B, TCOF1, TCP1, TCP10L, TCP11, TCP11L2, TCTN1, TCTN2, TCTN3, TDG, TDH, TDP1, TDP2, TDRD1, TDRD10, TDRD12, TDRD15, TDRD3, TDRD5, TDRD6, TDRD7,
TDRD9, TDRKH, TDRP, TEAD1, TEAD3, TEAD4, TEC, TECPR2, TECR, TECTA, TEDC1, TEDC2, TEF, TEFM, TEKT1, TEKT2, TEKT3, TEKTL1, TEN1, TENM2, TENM3, TENM4, TENT2, TENT4A, TENT4B,
TENT5A, TENT5B, TENT5C, TEP1, TEPSIN, TERB2, TERF2, TERT, TES, TESC, TESK1, TESK2, TESMIN, TESPA1, TET1, TET2, TET3, TEX10, TEX11, TEX12, TEX14, TEX15, TEX19, TEX2, TEX22,
TEX264, TEX28, TEX30, TEX35, TEX38, TEX46, TEX47, TEX48, TEX53, TEX55, TEX9, TFAM, TFAP2A, TFAP2C, TFAP2E, TFAP4, TFB2M, TFCP2, TFDP1, TFDP2, TFE3, TFEB, TFG, TFIP11, TFPI,
TFPI2, TFPT, TFR2, TFRC, TG, TGDS, TGFA, TGFB1, TGFB2, TGFB3, TGFBI, TGFBR1, TGFBR2, TGFBR3, TGFBR3L, TGIF1, TGM2, TGOLN2, TGS1, TH, THADA, THAP1, THAP10, THAP12, THAP2,
THAP3, THAP4, THAP5, THAP6, THAP7, THAP8, THAP9, THBS1, THBS3, THBS4, THEM4, THEM5, THEM6, THEMIS2, THG1L, THNSL1, THOC1, THOC5, THOP1, THRA, THRAP3, THSD1, THSD4, THSD7A, THTPA,
THUMPD1, THUMPD2, THUMPD3, THY1, THYN1, TIA1, TIAL1, TIAM1, TIAM2, TICAM1, TICAM2, TICRR, TIGAR, TIGD2, TIGD3, TIGD4, TIGD5, TIGD6, TIGIT, TIMELESS, TIMM10B, TIMM13, TIMM17A, TIMM17B, TIMM21,
TIMM22, TIMM23, TIMM23B, TIMM29, TIMM44, TIMM50, TIMM8A, TIMM8B, TIMM9, TIMMDC1, TIMP1, TIMP2, TIMP3, TINCR, TIPARP, TIPE3, TIPIN, TJAP1, TJP1, TJP2, TJP3, TK2, TKFC, TKT, TKTL1,
TLCD1, TLCD3A, TLCD3B, TLCD4, TLCD4-RWDD3, TLE1, TLE2, TLE3, TLE4, TLE5, TLE6, TLK1, TLK2, TLL1, TLN1, TLN2, TLR1, TLR10, TLR4, TLR5, TLR6, TLX1, TLX2, TLX3, TM2D1,
TM2D2, TM2D3, TM4SF1, TM4SF20, TM4SF4, TM6SF1, TM7SF2, TM7SF3, TM9SF1, TM9SF2, TM9SF4, TMA16, TMA7, TMBIM4, TMBIM6, TMC1, TMC5, TMC7, TMC8, TMCC1, TMCC2, TMCC3, TMCO1, TMCO5A, TMCO6,
TMED1, TMED10, TMED2, TMED3, TMED4, TMED5, TMED7, TMED8, TMED9, TMEFF2, TMEM101, TMEM106A, TMEM106B, TMEM106C, TMEM107, TMEM11, TMEM116, TMEM117, TMEM120B, TMEM121B, TMEM125, TMEM126A, TMEM126B, TMEM127, TMEM128,
TMEM129, TMEM130, TMEM131, TMEM132A, TMEM132B, TMEM132E, TMEM135, TMEM138, TMEM139, TMEM140, TMEM145, TMEM147, TMEM14A, TMEM14B, TMEM14C, TMEM150A, TMEM154, TMEM156, TMEM163, TMEM164, TMEM165, TMEM167A, TMEM167B, TMEM168, TMEM169,
TMEM170A, TMEM170B, TMEM171, TMEM175, TMEM176A, TMEM176B, TMEM178A, TMEM178B, TMEM179, TMEM179B, TMEM18, TMEM181, TMEM183A, TMEM184B, TMEM185B, TMEM186, TMEM187, TMEM192, TMEM196, TMEM198, TMEM200A, TMEM200C, TMEM201, TMEM203, TMEM204,
TMEM208, TMEM209, TMEM212, TMEM214, TMEM215, TMEM217, TMEM218, TMEM219, TMEM220, TMEM222, TMEM223, TMEM229A, TMEM229B, TMEM230, TMEM231, TMEM232, TMEM234, TMEM235, TMEM237, TMEM240, TMEM242, TMEM243, TMEM245, TMEM247, TMEM248,
TMEM25, TMEM250, TMEM252, TMEM254, TMEM255B, TMEM258, TMEM259, TMEM260, TMEM263, TMEM265, TMEM266, TMEM267, TMEM268, TMEM273, TMEM33, TMEM35B, TMEM37, TMEM38A, TMEM38B, TMEM39A, TMEM39B, TMEM41A, TMEM41B, TMEM42, TMEM44,
TMEM45B, TMEM50A, TMEM50B, TMEM51, TMEM53, TMEM59, TMEM59L, TMEM60, TMEM62, TMEM63A, TMEM63B, TMEM63C, TMEM64, TMEM65, TMEM67, TMEM68, TMEM69, TMEM70, TMEM71, TMEM79, TMEM80, TMEM81, TMEM86A, TMEM87A, TMEM8B,
TMEM9, TMEM91, TMEM92, TMEM94, TMEM95, TMEM97, TMEM98, TMF1, TMIE, TMIGD3, TMOD1, TMOD2, TMOD3, TMOD4, TMPO, TMPRSS11F, TMPRSS12, TMPRSS2, TMPRSS3, TMPRSS4, TMPRSS5, TMPRSS9, TMSB10, TMSB15A, TMSB15B,
TMSB4X, TMT1A, TMT1B, TMTC1, TMTC2, TMTC3, TMTC4, TMUB2, TMX1, TMX2, TMX3, TMX4, TNC, TNFAIP1, TNFAIP2, TNFAIP3, TNFAIP8, TNFRSF10B, TNFRSF11A, TNFRSF13C, TNFRSF17, TNFRSF1B, TNFRSF21, TNFRSF8, TNFRSF9,
TNFSF10, TNFSF11, TNFSF12, TNFSF14, TNFSF15, TNFSF8, TNFSF9, TNIK, TNIP1, TNIP2, TNK2, TNKS, TNNC1, TNNC2, TNNI3K, TNNT1, TNNT2, TNPO1, TNPO2, TNPO3, TNR, TNRC18, TNRC6A, TNRC6B, TNRC6C,
TNS1, TNS2, TNS3, TNXB, TOB1, TOB2, TOGARAM1, TOGARAM2, TOLLIP, TOM1, TOM1L2, TOMM20, TOMM20L, TOMM22, TOMM34, TOMM40, TOMM40L, TOMM5, TOMM6, TOMM7, TONSL, TOP1, TOP1MT, TOP2B, TOP3A,
TOP3B, TOP6BL, TOPAZ1, TOPORS, TOR1A, TOR1AIP1, TOR1AIP2, TOR1B, TOR2A, TOR3A, TOR4A, TOX, TOX2, TOX3, TOX4, TP53, TP53AIP1, TP53BP1, TP53BP2, TP53I11, TP53I13, TP53I3, TP53INP1, TP53TG5, TP73,
TPBG, TPCN1, TPCN2, TPD52, TPGS1, TPGS2, TPH2, TPI1, TPK1, TPM1, TPM2, TPM3, TPM4, TPO, TPP1, TPP2, TPPP2, TPPP3, TPR, TPRA1, TPRG1, TPRG1L, TPRKB, TPRN, TPST1,
TPST2, TPT1, TPTE, TPX2, TRA2A, TRA2B, TRABD, TRABD2A, TRABD2B, TRAF1, TRAF2, TRAF3, TRAF3IP3, TRAF4, TRAF6, TRAF7, TRAIP, TRAJ11, TRAJ12, TRAJ32, TRAJ35, TRAJ44, TRAJ49, TRAJ50, TRAJ59,
TRAJ7, TRAK1, TRAK2, TRAM1, TRAM1L1, TRAM2, TRAP1, TRAPPC1, TRAPPC10, TRAPPC12, TRAPPC13, TRAPPC14, TRAPPC2, TRAPPC2B, TRAPPC2L, TRAPPC3, TRAPPC3L, TRAPPC4, TRAPPC5, TRAPPC6B, TRAPPC8, TRAPPC9, TRAV1-2, TRAV12-2, TRAV12-3,
TRAV18, TRAV3, TRAV38-2DV8, TRAV4, TRAV40, TRAV6, TRAV8-4, TRBC1, TRBC2, TRBV12-5, TRBV13, TRBV18, TRBV2, TRBV23-1, TRBV28, TRBV3-1, TRBV4-1, TRBV4-2, TRBV5-4, TRBV5-6, TRBV6-4, TRBV6-5, TRBV6-6, TRBV7-1, TRBV7-2,
TRBV7-3, TRBV7-7, TRBV7-9, TRDJ1, TRDMT1, TRDV1, TREH, TREM1, TREM2, TREML1, TREML4, TREX1, TREX2, TRGJ1, TRGV1, TRGV2, TRGV4, TRGV8, TRHDE, TRIAP1, TRIB1, TRIB2, TRIB3, TRIM11, TRIM13,
TRIM15, TRIM16, TRIM17, TRIM2, TRIM23, TRIM24, TRIM25, TRIM26, TRIM27, TRIM28, TRIM29, TRIM31, TRIM33, TRIM35, TRIM36, TRIM37, TRIM38, TRIM39, TRIM4, TRIM40, TRIM41, TRIM44, TRIM45, TRIM46, TRIM47,
TRIM51, TRIM52, TRIM54, TRIM55, TRIM56, TRIM58, TRIM59, TRIM6, TRIM6-TRIM34, TRIM64C, TRIM65, TRIM67, TRIM68, TRIM7, TRIM74, TRIM8, TRIM9, TRIO, TRIOBP, TRIP10, TRIP11, TRIP12, TRIP13, TRIP4, TRIP6,
TRIQK, TRIT1, TRMT1, TRMT10A, TRMT10B, TRMT10C, TRMT11, TRMT13, TRMT1L, TRMT2A, TRMT44, TRMT5, TRMT6, TRMT61A, TRMT61B, TRMU, TRNAU1AP, TRNP1, TRNT1, TRO, TROAP, TRPC1, TRPC3, TRPC4AP, TRPC7,
TRPM1, TRPM2, TRPM3, TRPM4, TRPM6, TRPM7, TRPM8, TRPS1, TRPT1, TRPV2, TRPV3, TRRAP, TRUB1, TRUB2, TSACC, TSC1, TSC2, TSC22D1, TSC22D2, TSC22D3, TSC22D4, TSEN15, TSEN2, TSEN54, TSFM,
TSG101, TSGA10, TSHR, TSHZ2, TSHZ3, TSKU, TSLIG1, TSLIG2, TSLIG3A, TSLIG3B, TSLIG3C, TSLP, TSN, TSNARE1, TSNAXIP1, TSPAN10, TSPAN12, TSPAN16, TSPAN18, TSPAN19, TSPAN2, TSPAN3, TSPAN31, TSPAN33, TSPAN4,
TSPAN5, TSPAN6, TSPAN8, TSPAN9, TSPEAR, TSPO, TSPOAP1, TSPYL1, TSPYL4, TSPYL5, TSPYL6, TSR1, TSR2, TSR3, TSSC4, TSSK3, TSSK4, TSSK6, TSTD1, TSTD2, TTBK1, TTBK2, TTC1, TTC12, TTC13,
TTC14, TTC16, TTC17, TTC19, TTC21A, TTC21B, TTC23, TTC23L, TTC24, TTC27, TTC28, TTC3, TTC31, TTC32, TTC33, TTC39A, TTC39B, TTC39C, TTC4, TTC5, TTC6, TTC7A, TTC7B, TTC8, TTC9,
TTC9C, TTF1, TTF2, TTI1, TTI2, TTK, TTLL1, TTLL10, TTLL11, TTLL12, TTLL13, TTLL2, TTLL3, TTLL4, TTLL5, TTLL6, TTLL7, TTLL9, TTPA, TTR, TTYH2, TTYH3, TUB, TUBA1A, TUBA1B,
TUBA1C, TUBA4A, TUBA8, TUBB, TUBB2A, TUBB4A, TUBB4B, TUBB6, TUBB8, TUBD1, TUBE1, TUBG1, TUBGCP2, TUBGCP3, TUBGCP4, TUBGCP5, TUBGCP6, TUFM, TUFT1, TULP1, TULP3, TULP4, TUNAR, TUSC3, TUT1,
TUT4, TUT7, TVP23A, TVP23B, TVP23C, TWF1, TWNK, TWSG1, TXLNA, TXLNG, TXN, TXN2, TXNDC11, TXNDC12, TXNDC15, TXNDC16, TXNDC17, TXNDC5, TXNDC9, TXNIP, TXNL1, TXNL4B, TXNRD1, TXNRD2, TYK2,
TYMP, TYMS, TYRO3, TYROBP, TYSND1, TYW1, TYW2, TYW3, TYW5, TZMP1, U2AF1L4, U2AF2, U2SURP, UACA, UAP1, UAP1L1, UBA1, UBA2, UBA5, UBA52, UBA6, UBAC1, UBAC2, UBALD1, UBALD2,
UBAP1, UBAP2, UBAP2L, UBASH3A, UBASH3B, UBB, UBC, UBE2A, UBE2B, UBE2D1, UBE2D2, UBE2D3, UBE2D4, UBE2E1, UBE2E2, UBE2E3, UBE2F, UBE2F-SCLY, UBE2G1, UBE2G2, UBE2I, UBE2J2, UBE2K, UBE2L3, UBE2L5,
UBE2L6, UBE2N, UBE2O, UBE2Q1, UBE2Q2, UBE2QL1, UBE2R2, UBE2S, UBE2T, UBE2U, UBE2V1, UBE2V2, UBE2Z, UBE3A, UBE3B, UBE3D, UBE4A, UBE4B, UBFD1, UBIAD1, UBL3, UBL7, UBLCP1, UBN1, UBN2,
UBOX5, UBP1, UBQLN1, UBQLN2, UBR1, UBR2, UBR4, UBR5, UBR7, UBTD1, UBTD2, UBTF, UBXN1, UBXN10, UBXN11, UBXN2A, UBXN2B, UBXN6, UBXN7, UBXN8, UCHL1, UCHL3, UCHL5, UCK1, UCK2,
UCP1, UCP2, UCP3, UFC1, UFD1, UFL1, UFM1, UFSP1, UFSP2, UGCG, UGDH, UGGT1, UGGT2, UGP2, UGT1A3, UGT1A5, UGT1A6, UGT1A7, UGT1A8, UGT1A9, UGT2B7, UGT3A1, UGT3A2, UGT8, UHMK1,
UHRF2, UIMC1, ULBP1, ULBP2, ULBP3, ULK1, ULK2, ULK3, ULK4, UMAD1, UMODL1, UMPS, UNC119, UNC119B, UNC13A, UNC13B, UNC13D, UNC45A, UNC50, UNC5A, UNC5B, UNC5D, UNC79, UNC80, UNC93B1,
UNG, UNK, UNKL, UPB1, UPF1, UPF2, UPF3A, UPF3B, UPK2, UPK3BL1, UPP1, UPP2, UPRT, UQCC1, UQCC4, UQCC5, UQCC6, UQCR11, UQCRB, UQCRC1, UQCRH, UQCRQ, URB2, URGCP, URGCP-MRPS24,
URI1, UROD, UROS, USB1, USE1, USF1, USF2, USH1G, USH2A, USO1, USP10, USP11, USP13, USP14, USP15, USP19, USP2, USP20, USP21, USP22, USP24, USP25, USP27X, USP3, USP30,
USP31, USP32, USP33, USP34, USP35, USP36, USP38, USP40, USP41P, USP42, USP43, USP44, USP45, USP46, USP48, USP49, USP5, USP50, USP51, USP53, USP54, USP6NL, USP7, USP8, USP9X,
USPL1, UST, UTF1, UTP11, UTP14A, UTP15, UTP18, UTP20, UTP25, UTP3, UTP4, UTP6, UTRN, UTS2B, UVRAG, UVSSA, UXS1, VAC14, VAMP1, VAMP4, VAMP5, VAMP7, VANGL1, VANGL2, VAPA,
VAPB, VARS1, VARS2, VASH1, VASP, VAT1, VAV2, VAV3, VAX1, VAX2, VCAN, VCF1, VCF2, VCL, VCP, VCPKMT, VDAC1, VDAC2, VDAC3, VDR, VEGFA, VEGFB, VENTX, VEPH1, VEZF1,
VEZT, VGF, VGLL2, VGLL3, VGLL4, VHL, VILL, VIM, VIPAS39, VIPR1, VIPR2, VIRMA, VIT, VLDLR, VMA12, VMA21, VMP1, VOPP1, VPS11, VPS13A, VPS13B, VPS13C, VPS13D, VPS16, VPS18,
VPS25, VPS26A, VPS26B, VPS26C, VPS28, VPS29, VPS33A, VPS33B, VPS35, VPS35L, VPS36, VPS37A, VPS37B, VPS37D, VPS39, VPS41, VPS45, VPS4A, VPS4B, VPS50, VPS51, VPS52, VPS53, VPS54, VPS72,
VPS8, VPS9D1, VRK2, VRK3, VRTN, VSIG10, VSIG8, VSIR, VSNL1, VSTM1, VSTM2A, VSTM2L, VSTM4, VSTM5, VSX1, VSX2, VTA1, VTI1A, VTI1B, VWA1, VWA3A, VWA3B, VWA7, VWA8, VWCE,
VWDE, VXN, WAC, WAPL, WARS1, WARS2, WAS, WASF1, WASF2, WASHC2A, WASHC2C, WASHC3, WASHC4, WASHC5, WBP1, WBP2, WBP2NL, WDCP, WDFY1, WDFY2, WDFY3, WDHD1, WDPCP, WDR1, WDR11,
WDR12, WDR13, WDR17, WDR18, WDR19, WDR20, WDR24, WDR25, WDR26, WDR27, WDR31, WDR33, WDR35, WDR36, WDR37, WDR38, WDR4, WDR41, WDR43, WDR45, WDR45B, WDR46, WDR47, WDR49, WDR5,
WDR53, WDR54, WDR55, WDR59, WDR5B, WDR6, WDR62, WDR64, WDR7, WDR70, WDR72, WDR73, WDR74, WDR75, WDR76, WDR77, WDR81, WDR82, WDR83, WDR83OS, WDR86, WDR89, WDR90, WDR91, WDR93,
WDR97, WDSUB1, WDTC1, WEE1, WFDC1, WFDC12, WFDC13, WFDC3, WFDC6, WFDC8, WFDC9, WFS1, WHAMM, WHR1, WHRN, WIF1, WIPF1, WIPF2, WIPF3, WIPI1, WIPI2, WIZ, WLS, WNK1, WNK2,
WNK3, WNK4, WNT1, WNT10A, WNT10B, WNT11, WNT2, WNT2B, WNT5A, WNT6, WNT7A, WNT7B, WNT9B, WRAP53, WRNIP1, WSB1, WSB2, WSCD1, WT1, WTAP, WTIP, WWC1, WWC2, WWOX, WWP1,
WWP2, WWTR1, XAB2, XIAP, XK, XKR4, XKR6, XKR7, XKR8, XKR9, XPNPEP1, XPNPEP3, XPO1, XPO4, XPO5, XPO6, XPO7, XPOT, XPR1, XRCC1, XRCC3, XRCC4, XRCC5, XRCC6, XRN2,
XRRA1, XTBD1, XXYLT1, XYLB, XYLT1, XYLT2, YAE1, YAF2, YAP1, YARS1, YARS2, YBEY, YBX1, YBX2, YBX3, YDJC, YEATS2, YEATS4, YES1, YIF1B, YIPF2, YIPF3, YIPF4, YIPF5, YIPF6,
YJEFN3, YJU2, YJU2B, YKT6, YME1L1, YOD1, YPEL1, YPEL2, YPEL3, YPEL4, YTHDC1, YTHDC2, YTHDF2, YTHDF3, YWHAB, YWHAE, YWHAG, YWHAH, YWHAQ, YWHAZ, YY1, YY1AP1, ZACN, ZAR1, ZAR1L,
ZBBX, ZBED1, ZBED11, ZBED2, ZBED4, ZBED5, ZBED8, ZBED8L, ZBP1, ZBTB1, ZBTB10, ZBTB11, ZBTB14, ZBTB16, ZBTB17, ZBTB18, ZBTB20, ZBTB21, ZBTB25, ZBTB26, ZBTB3, ZBTB32, ZBTB35, ZBTB37, ZBTB38,
ZBTB4, ZBTB40, ZBTB41, ZBTB42, ZBTB43, ZBTB44, ZBTB45, ZBTB46, ZBTB47, ZBTB48, ZBTB7A, ZBTB7B, ZBTB7C, ZBTB8A, ZBTB9, ZC2HC1A, ZC2HC1C, ZC3H10, ZC3H12A, ZC3H12C, ZC3H12D, ZC3H13, ZC3H14, ZC3H15, ZC3H18,
ZC3H3, ZC3H4, ZC3H6, ZC3H7A, ZC3H7B, ZC3HAV1, ZC3HC1, ZC4H2, ZCCHC10, ZCCHC14, ZCCHC17, ZCCHC2, ZCCHC24, ZCCHC4, ZCCHC7, ZCCHC8, ZCCHC9, ZCRB1, ZCWPW1, ZCWPW2, ZDBF2, ZDHHC1, ZDHHC11, ZDHHC12, ZDHHC13,
ZDHHC14, ZDHHC15, ZDHHC16, ZDHHC17, ZDHHC18, ZDHHC19, ZDHHC2, ZDHHC20, ZDHHC21, ZDHHC22, ZDHHC23, ZDHHC3, ZDHHC4, ZDHHC5, ZDHHC6, ZDHHC7, ZDHHC8, ZEB1, ZEB2, ZER1, ZFAND1, ZFAND2A, ZFAND3, ZFAND4, ZFAND6,
ZFAT, ZFC3H1, ZFHX2, ZFHX3, ZFHX4, ZFP1, ZFP14, ZFP2, ZFP3, ZFP30, ZFP36, ZFP36L1, ZFP36L2, ZFP37, ZFP41, ZFP62, ZFP64, ZFP69, ZFP69B, ZFP82, ZFP90, ZFP91, ZFP91-CNTF, ZFPL1, ZFPM1,
ZFPM2, ZFR, ZFTA, ZFTRAF1, ZFX, ZFYVE1, ZFYVE16, ZFYVE19, ZFYVE21, ZFYVE26, ZFYVE27, ZFYVE28, ZFYVE9, ZGLP1, ZGPAT, ZHX1, ZHX1-C8orf76, ZHX3, ZIC2, ZIC3, ZIC4, ZIK1, ZKSCAN1, ZKSCAN2, ZKSCAN4,
ZKSCAN7, ZKSCAN8, ZMAT1, ZMAT3, ZMAT4, ZMAT5, ZMIZ1, ZMIZ2, ZMPSTE24, ZMYM2, ZMYM3, ZMYM4, ZMYM6, ZMYND10, ZMYND11, ZMYND12, ZMYND15, ZMYND19, ZMYND8, ZNF10, ZNF100, ZNF106, ZNF107, ZNF112, ZNF12,
ZNF132, ZNF134, ZNF14, ZNF140, ZNF141, ZNF142, ZNF143, ZNF146, ZNF148, ZNF16, ZNF160, ZNF165, ZNF169, ZNF174, ZNF177, ZNF18, ZNF181, ZNF184, ZNF189, ZNF19, ZNF195, ZNF2, ZNF20, ZNF200, ZNF205,
ZNF207, ZNF212, ZNF213, ZNF214, ZNF217, ZNF219, ZNF22, ZNF221, ZNF223, ZNF224, ZNF225, ZNF226, ZNF227, ZNF23, ZNF230, ZNF232, ZNF234, ZNF235, ZNF24, ZNF248, ZNF250, ZNF251, ZNF260, ZNF263, ZNF264,
ZNF266, ZNF267, ZNF268, ZNF274, ZNF276, ZNF277, ZNF280D, ZNF282, ZNF283, ZNF284, ZNF285, ZNF286A, ZNF287, ZNF292, ZNF296, ZNF3, ZNF30, ZNF300, ZNF302, ZNF304, ZNF311, ZNF317, ZNF319, ZNF322, ZNF324,
ZNF324B, ZNF326, ZNF331, ZNF334, ZNF335, ZNF33B, ZNF34, ZNF341, ZNF343, ZNF345, ZNF346, ZNF35, ZNF354A, ZNF354B, ZNF354C, ZNF362, ZNF365, ZNF367, ZNF382, ZNF383, ZNF384, ZNF385A, ZNF385B, ZNF385C, ZNF391,
ZNF394, ZNF395, ZNF396, ZNF397, ZNF398, ZNF404, ZNF408, ZNF410, ZNF414, ZNF420, ZNF423, ZNF425, ZNF426, ZNF428, ZNF429, ZNF430, ZNF432, ZNF433, ZNF436, ZNF440, ZNF444, ZNF445, ZNF446, ZNF45, ZNF451,
ZNF461, ZNF462, ZNF467, ZNF470, ZNF473, ZNF479, ZNF48, ZNF485, ZNF487, ZNF488, ZNF490, ZNF496, ZNF497, ZNF501, ZNF502, ZNF503, ZNF507, ZNF510, ZNF514, ZNF516, ZNF518A, ZNF519, ZNF521, ZNF524, ZNF527,
ZNF528, ZNF529, ZNF530, ZNF532, ZNF540, ZNF543, ZNF546, ZNF548, ZNF549, ZNF554, ZNF555, ZNF557, ZNF558, ZNF559, ZNF560, ZNF561, ZNF562, ZNF563, ZNF564, ZNF565, ZNF566, ZNF567, ZNF568, ZNF569, ZNF57,
ZNF570, ZNF571, ZNF573, ZNF574, ZNF575, ZNF576, ZNF579, ZNF580, ZNF581, ZNF582, ZNF583, ZNF584, ZNF585B, ZNF586, ZNF587, ZNF589, ZNF592, ZNF593, ZNF594, ZNF598, ZNF599, ZNF607, ZNF608, ZNF609, ZNF611,
ZNF619, ZNF620, ZNF621, ZNF622, ZNF627, ZNF638, ZNF639, ZNF641, ZNF644, ZNF652, ZNF653, ZNF654, ZNF655, ZNF662, ZNF664, ZNF667, ZNF668, ZNF669, ZNF670, ZNF670-ZNF695, ZNF675, ZNF677, ZNF680, ZNF681, ZNF682,
ZNF687, ZNF688, ZNF689, ZNF69, ZNF692, ZNF696, ZNF697, ZNF7, ZNF703, ZNF704, ZNF706, ZNF707, ZNF708, ZNF709, ZNF710, ZNF711, ZNF713, ZNF721, ZNF732, ZNF736, ZNF74, ZNF740, ZNF746, ZNF747, ZNF76,
ZNF764, ZNF768, ZNF77, ZNF770, ZNF771, ZNF774, ZNF775, ZNF778, ZNF780A, ZNF780B, ZNF781, ZNF782, ZNF783, ZNF785, ZNF786, ZNF787, ZNF789, ZNF790, ZNF791, ZNF792, ZNF799, ZNF800, ZNF804A, ZNF804B, ZNF814,
ZNF821, ZNF823, ZNF827, ZNF829, ZNF830, ZNF831, ZNF836, ZNF837, ZNF839, ZNF84, ZNF841, ZNF850, ZNF853, ZNF862, ZNF875, ZNF878, ZNF879, ZNF891, ZNFX1, ZNHIT1, ZNHIT2, ZNRD2, ZNRF1, ZNRF2, ZNRF3,
ZP1, ZP3, ZPBP, ZPBP2, ZRANB2, ZRANB3, ZRSR2, ZSCAN1, ZSCAN12, ZSCAN18, ZSCAN23, ZSCAN25, ZSCAN26, ZSCAN29, ZSCAN30, ZSCAN31, ZSCAN32, ZSCAN5A, ZSCAN5B, ZSCAN9, ZSWIM1, ZSWIM2, ZSWIM3, ZSWIM5, ZSWIM6,
ZSWIM7, ZSWIM8, ZSWIM9, ZWILCH, ZWINT, ZXDC, ZYX, ZZEF1, ZZZ3

Transcription factor: BMI1 (BMI1 proto-oncogene, polycomb ring finger)
